GO term: cell cycle phase transition
Species: Macaca mulatta
Database: Gene Ontology annotations
Description: The cell cycle process by which a cell commits to entering the next cell cycle phase.
Identifier: GO:0044770
Synonyms: cell cycle transition
Parent terms: is a cell cycle process
Child terms with annotated genes: meiotic cell cycle phase transition (2); mitotic cell cycle phase transition (89); metaphase/anaphase transition of cell cycle (5); cell cycle G2/M phase transition (34); cell cycle G1/S phase transition (51)
Aspect: biological process
Evidence codes: IEA electronic annotation

Genes annotated directly: involved in, IEA (5):
CDC7, PTPRC, TIMELESS, TIPIN, UPF1

Further genes annotated to more specific terms (96):
ACVR1B AKAP8 AKAP8L ANAPC1 ANAPC2 ARPP19 AURKB BRSK1 BRSK2 CACUL1 CCNA1 CCNA2 CCNB1 CCNB2 CCNB3 CCND1 CCND3 CCNE1 CCNE2 CCNF CCNG1 CCNG2 CCNI CCNI2 CCNJ
CCNJL CCNO CCNY CDC20 CDC25A CDC25B CDC25C CDC27 CDK1 CDK10 CDK14 CDK3 CDK4 CDK6 CDKN1B CHEK2 CHMP2A CHMP4B CHMP7 CKS1B CKS2 CLASP1 CLASP2 CTDP1 CUL1
CUL2 E2F3 EIF4E EIF4EBP1 EPS8 F6ZX38 FBXL15 FBXL7 FOXM1 GPR132 HINFP KDM8 LATS1 LATS2 LOC114675532 MAP3K11 MASTL MYC NDC80 NEK2 NES NPAT PHF8 PIM2 PLCB1
PLK1 PLK2 PLK3 POLE PPP6C RCC1 RPS6KB1 SKP2 SPAST SPDYA TACC3 TAF2 TPD52L1 TRIM71 UBE2A UBE2S USH1C USP22 USP26 USP29 USP37
